# regulation of cellular response to heat

Organism: Homo sapiens
Source: Harmonizome dataset GO Biological Process Annotations 2015
Set type: biological process

Any process that modulates the frequency, rate or extent of cellular response to heat. (Gene Ontology, GO_1900034)

Genes (33):
CAMK2A, CAMK2G, SIRT1, MTOR, CAMK2D, HSPA8, HSBP1, CD34, DNAJB1, MAPK3, ATM, HSP90AA1, MAPKAPK2, YWHAE, RPA1, HSP90AB1, RPTOR, RPA2, ATR, CHORDC1, CCAR2, EP300, HSF1, CAMK2B, MLST8,
MAPK1, AKT1S1, HSPA1L, GSK3B, PTGES3, CREBBP, RPA3, FKBP4

Link: http://amigo.geneontology.org/amigo/term/GO:1900034
